Organism: Mus musculus
Source: Enrichr library MGI Mammalian Phenotype Level 4 2024
Set type: genes associated with a phenotype
Resource: http://www.informatics.jax.org/

Genes (12):
Ggnbp2, Fshr, Wfs1, Cnot7, Galnt3, Slc4a2, Kctd13, Bcl2l2, Ar, Kpna6, Six5, Alk

Gene list: Decreased Sertoli Cell Number MP:0005250
